# PD226210

Organism: Homo sapiens
Source: Probes & Drugs

Targets (10):
- NPSR1 (neuropeptide S receptor 1): biochemical pActivity 4.9
- CASP7 (caspase 7): biochemical pActivity 5.4
- MAPT (microtubule associated protein tau): biochemical pActivity 6.3
- ALDH1A1 (aldehyde dehydrogenase 1 family member A1): biochemical pActivity 4.4
- IMPA1 (inositol monophosphatase 1): biochemical pActivity 4.95
- RORC (RAR related orphan receptor C): biochemical pActivity 5.28
- NPC1 (NPC intracellular cholesterol transporter 1): biochemical pActivity 6.1
- MEX-5: biochemical pActivity 4.41
- CASP1 (caspase 1): biochemical pActivity 5.4
- RAB9A (RAB9A, member RAS oncogene family): biochemical pActivity 5.45
